Organism: Homo sapiens
Source: Enrichr library Tabula Sapiens
Set type: marker genes of a cell type
Resource: https://tabula-sapiens-portal.ds.czbiohub.org/

Genes (100):
- MT-ND1 (mitochondrially encoded NADH dehydrogenase 1)
- ACTG1 (actin gamma 1)
- B2M (beta-2-microglobulin)
- CXCL8 (C-X-C motif chemokine ligand 8)
- FTH1 (ferritin heavy chain 1)
- IL1RN (interleukin 1 receptor antagonist)
- SAMSN1 (SAM domain, SH3 domain and nuclear localization signals 1)
- IRAK3 (interleukin 1 receptor associated kinase 3)
- S100A11 (S100 calcium binding protein A11)
- MNDA (myeloid cell nuclear differentiation antigen)
- CEBPB (CCAAT enhancer binding protein beta)
- TNFAIP3 (TNF alpha induced protein 3)
- HLA-B (major histocompatibility complex, class I, B)
- VIM (vimentin)
- BASP1 (brain abundant membrane attached signal protein 1)
- CYBA (cytochrome b-245 alpha chain)
- BTG1 (BTG anti-proliferation factor 1)
- BCL2A1 (BCL2 related protein A1)
- GCA (grancalcin)
- S100P (S100 calcium binding protein P)
- IER2 (immediate early response 2)
- OAZ1 (ornithine decarboxylase antizyme 1)
- RIPOR2 (RHO family interacting cell polarization regulator 2)
- ACSL1 (acyl-CoA synthetase long chain family member 1)
- H3-3A (H3.3 histone A)
- H3-3B (H3.3 histone B)
- LAPTM5 (lysosomal protein transmembrane 5)
- MT-ATP6 (mitochondrially encoded ATP synthase 6)
- C5AR1 (complement C5a receptor 1)
- PPP1R15A (protein phosphatase 1 regulatory subunit 15A)
- TPT1 (tumor protein, translationally-controlled 1)
- MT-CO3 (mitochondrially encoded cytochrome c oxidase III)
- NAMPT (nicotinamide phosphoribosyltransferase)
- MYL12A (myosin light chain 12A)
- IL1B (interleukin 1 beta)
- NIBAN1 (niban apoptosis regulator 1)
- TYROBP (transmembrane immune signaling adaptor TYROBP)
- S100A6 (S100 calcium binding protein A6)
- FTL (ferritin light chain)
- MT-CYB (mitochondrially encoded cytochrome b)
- ATP5F1E (ATP synthase F1 subunit epsilon)
- MT-ND3 (mitochondrially encoded NADH dehydrogenase 3)
- MCL1 (MCL1 apoptosis regulator, BCL2 family member)
- PTPRC (protein tyrosine phosphatase receptor type C)
- ZFP36 (ZFP36 zinc finger CCCH-type)
- MT-CO2 (mitochondrially encoded cytochrome c oxidase II)
- FPR1 (formyl peptide receptor 1)
- MT-ND4 (mitochondrially encoded NADH dehydrogenase 4)
- MXD1 (MAX dimerization protein 1)
- RNF149 (ring finger protein 149)
- ALOX5AP (arachidonate 5-lipoxygenase activating protein)
- GMFG (glia maturation factor gamma)
- TSPO (translocator protein)
- SERPINA1 (serpin family A member 1)
- NFKBIZ (NFKB inhibitor zeta)
- PTGS2 (prostaglandin-endoperoxide synthase 2)
- S100A4 (S100 calcium binding protein A4)
- S100A12 (S100 calcium binding protein A12)
- IER3 (immediate early response 3)
- SRGN (serglycin)
- PLAUR (plasminogen activator, urokinase receptor)
- CD55 (CD55 molecule (Cromer blood group))
- FCER1G (Fc epsilon receptor Ig)
- IVNS1ABP (influenza virus NS1A binding protein)
- PFN1 (profilin 1)
- LITAF (lipopolysaccharide induced TNF factor)
- PLEK (pleckstrin)
- MYL6 (myosin light chain 6)
- IL1R2 (interleukin 1 receptor type 2)
- IFITM2 (interferon induced transmembrane protein 2)
- SOD2 (superoxide dismutase 2)
- SH3BGRL3 (SH3 domain binding glutamate rich protein like 3)
- PNRC1 (proline rich nuclear receptor coactivator 1)
- SPI1 (Spi-1 proto-oncogene)
- IFITM3 (interferon induced transmembrane protein 3)
- NFKBIA (NFKB inhibitor alpha)
- HLA-A (major histocompatibility complex, class I, A)
- YPEL3 (yippee like 3)
- ITM2B (integral membrane protein 2B)
- SORL1 (sortilin related receptor 1)
- S100A8 (S100 calcium binding protein A8)
- TMSB4X (thymosin beta 4 X-linked)
- EIF1 (eukaryotic translation initiation factor 1)
- FOS (Fos proto-oncogene, AP-1 transcription factor subunit)
- HLA-E (major histocompatibility complex, class I, E)
- CST7 (cystatin F)
- SDCBP (syndecan binding protein)
- TXNIP (thioredoxin interacting protein)
- VNN2 (vanin 2)
- CSF3R (colony stimulating factor 3 receptor)
- HLA-C (major histocompatibility complex, class I, C)
- SLC25A37 (solute carrier family 25 member 37)
- BTG2 (BTG anti-proliferation factor 2)
- G0S2 (G0/G1 switch 2)
- AQP9 (aquaporin 9)
- MT-CO1 (mitochondrially encoded cytochrome c oxidase I)
- FYB1 (FYN binding protein 1)
- IFITM1 (interferon induced transmembrane protein 1)
- CEBPD (CCAAT enhancer binding protein delta)
- S100A9 (S100 calcium binding protein A9)

Gene list: Spleen-neutrophil
